primary failure of tooth eruption
Mus musculus, Alliance of Genome Resources disease annotations

A tooth disease characterized by incomplete tooth eruption despite the presence of a clear eruption pathway that has material basis in heterozygous mutation in the PTHR1 gene on chromosome 3p21.31.

Identifier: DOID:0111341
Synonyms: dental noneruption; PFE; Posterior Openbite, Familial; POSTERIOR OPENBITE MALOCCLUSION, FAMILIAL; Primary Failure of Eruption, Nonsyndromic; Primary Retention of Teeth
Parent terms: is a autosomal dominant disease; is a tooth disease
Evidence codes: IEA electronic annotation

Associated genes (1):
- Pth1r (parathyroid hormone 1 receptor): implicated via orthology, IEA based on PTH1R (Hsa)
